Gene class: Brain expression cluster 12: Non-specific - Vasculature
Species: Homo sapiens
Database: Human Protein Atlas

Genes (293):
ACP5 ADAM8 ADAMTS15 ADAMTSL4 ADGRE3 ADGRG3 AGTRAP AKAP13 ALAS1 ANKRD1 ANPEP ANXA2 APOA2 APOLTP AQP9 AREG ARPC4-TTLL3 ARSA ASGR2 ATG101 ATG2A ATP13A3 BCL10 BCL2A1 BCL3
BTBD19 C5AR1 CALHM2 CALU CARD16 CARD6 CASP1 CASP5 CCL2 CCL7 CCRL2 CD151 CD163 CD177 CD300A CD300C CD300H CD300LB CD48 CD63 CD72 CD93 CDK1 CEACAM3 CEP55
CFB CHI3L1 CHI3L2 CHSY1 CLEC10A CLEC2B CLEC5A CLIC1 COL1A1 COL1A2 COL3A1 COLGALT1 COXFA4L3 CSF2RB CSF3R CTSL CUL4A CXCL1 CXCL3 CXCL8 CXCR1 CXCR2 CXCR4 CYP7A1 CYTIP
DEFA3 DHRS3 DOK2 DSE DUSP1 EID3 EML4 ENSG00000260861 ENSG00000285446 ENSG00000289768 EXOSC4 F11R FBXL6 FCER2 FCGBP FCGR3B FES FGD3 FHOD1 FLNA FN1 FNDC3B FPR2 FPR3 G0S2
GALM GALNT2 GBP2 GJB2 GK GMFG GMPPA GNA15 GRTP1 H3C8 HAMP HCAR2 HCAR3 HLA-A HLX HMOX1 HP HSPA6 IBSP ICAM1 ID1 IFI30 IFITM5 IFNGR2 IFRD1
IGHV1-24 IGKV3D-20 IGLV3-10 IL10 IL18RAP IL1R1 IL1R2 IL1RN ITGA5 ITGAX ITGB3 ITPRIP KCNJ15 KIF20A KLF6 LAMC1 LCP1 LCP2 LGMN LIF LILRA5 LILRB2 LILRB3 LPP LSP1
LUM LYZ MAP3K8 MARCO MCEMP1 METRNL MGAM MGAM2 MGAT1 MKI67 MMP1 MMP19 MMP3 MMP8 MMP9 MOB3A MXRA5 MYO1G NAMPT NBPF10 NBPF14 NCF2 NCF4 NCR1 NFKB2
NFKBIA NFKBIZ NHERF1 NLRP6 NNMT NOTCH2NLA OSM P4HB PABPC4 PDPN PGAP6 PGGHG PI3 PIK3R5 PLA2G2A PLAU PLAUR PLEK PLEKHG2 PLIN2 PLP2 PNLDC1 PPBP PPP1R14B PPP1R15A
PPP1R3B PRICKLE3 PROK2 PRR33 PRSS23 PSTPIP1 PTPN22 PTPRJ PTX3 RAB20 RAC2 RAPSN RCC1 RCN3 RDH10 RELB RNF166 S100A10 S100A12 S100A4 S100A6 S100A8 S100A9 S100P S1PR4
SAA1 SAA2 SAT1 SCARB1 SEC11A SECTM1 SELE SERINC2 SERPINA1 SERPINB2 SERPINE1 SERPINH1 SIGLEC5 SIT1 SLAMF8 SLC11A1 SLC25A43 SLC39A14 SLC43A3 SLC75A1 SOCS3 SOD2 SPOCD1 SRGN SSR2
ST14 STAB1 STX11 STXBP2 TAPBP TBC1D7 TCIRG1 TEAD4 TGFBI THBD TICRR TIMP1 TKTL1 TM7SF3 TMEM107 TMEM150B TMEM71 TMEM88 TMOD3 TNFAIP3 TNFAIP8 TNFRSF10B TNFRSF12A TNFRSF14 TNFRSF1B
TNFSF14 TOP2A TP53I13 TREM1 TRPM4 TUBB6 VASP VDR VENTX VIM VNN2 VSIG4 YBX3 YIPF3 ZC3H12A ZC3HAV1 ZNF267 ZNF324B
